# FGFR3 (fibroblast growth factor receptor 3)

Organism: Homo sapiens
Source: KEA3, PTMsigDB library
Content: substrates from PTMsigDB

Substrates (5):
- CTNNB1 (catenin beta 1)
- FGFR3 (fibroblast growth factor receptor 3)
- PTEN (phosphatase and tensin homolog)
- RPS6KA3 (ribosomal protein S6 kinase A3)
- STAT1 (signal transducer and activator of transcription 1)
